Transcription factor: ZFP30 (ZFP30 zinc finger protein)
Species: Homo sapiens
Database: ChEA3 tissue library, endocrine glands
Content: genes co-expressed with the factor in samples of this tissue

Co-expressed genes (300):
KLHL35, SLC35E2A, LRRIQ1, RPL7P23, SDHAF4, AMD1P4, GSTO2, RP11-297L17.6, YBX1P6, ZNF667, TMC1, HNRNPA1P42, RP11-366M4.15, AC002075.4, ZNF971P, RP11-126O22.1, RP11-344N17.12, CTD-2575K13.6, CTD-2561J22.1, CLLU1, RADX, RP11-430H12.2, ZNF347, RP11-478C6.1, MEFV,
ATP6V0CP3, LIPC, QPCTL, SLC6A11, IARS2P1, FBXO4, LLNLF-176F2.1, RP11-34P13.16, STX2, SPATA21, RD3, HEMGN, CELP, SLC25A18, ZUP1, CCDC197, CIAO3, FBXO43, PCDHB16, ZNF268, FAH, NR1I3, TCEA1P2, DOC2A, RBMY2FP,
BCL11A, CLEC1A, SLC25A26, DISP3, CASTOR3P, ERMN, CPS1, MCRIP1, SLX1B, BCAS4, RP11-887P2.3, RP11-175B9.2, SLC6A16, AAMDC, AC016712.1, RP11-291L22.9, KLHDC1, RP11-226E21.4, DDX55, DCAF10, RUVBL1, FAM47E, GOLGA8R, TMEM11, MRPL12,
MTND1P10, PFN1P1, EEF1A1P14, RPSAP54, RP11-599B13.6, C14orf39, CHP2, RP11-100N21.1, SMYD4, PTAFR, C16orf95, ZNF718, SCIMP, BAHD1, IGHVII-23-1, KRT1, C1orf167, MRPL22, YBX1P10, SCAPER, C1orf105, OAZ3, HNRNPA1P8, EPN1, IDO2,
PPIL3, SLC9A4, RP11-648O15.1, CRX, MXI1, THAP2, PRDX2P1, RP11-52B19.10, ANKRA2, CELF5, ZNF737, DNAI7, WDR17, KIF19, GSTT4, CHRNB4, NUBPL, DNAJA4, IQCC, TKFC, PAM16, ARPC1A, IZUMO2, ZNF8, PPARGC1B,
RTKN2, GFOD2, SULT1C4, CFAP299, ZDHHC24, ZNF90, PIGX, MORN3, ATP5F1EP2, GTF2IP13, FTH1P5, MITD1, GRM1, BKGD, RPS14P8, STRADB, AC019109.1, KCNMB4, KATNAL2, BTG3, BOLA2B, C1orf50, IMPA2, POLR2G, SPAG7,
KLF3, PRKN, BCDIN3D, CENPL, RP11-624J6.2, NMNAT1, SLC13A1, AHI1, SLITRK2, TTLL7, CICP27, RP11-544M22.13, RAB36, IFT122, ICOSLG, GMPR, RPSAP44, RPL21P134, RNF125, HAUS1, AC069542.1, MRPS11, PLEKHJ1, POMC, RND2,
CORO2A, GCM1, PANO1, FNBP1P1, SRGAP3, HSPA12A, ZNF665, KCNN1, WNK4, ADH4, LRRC37A, TOGARAM2, GFAP, MED12L, ARHGEF9, SNX11, AASS, ZNF529, BOLA2, CCL22, ZNF547, P2RX5-TAX1BP3, SLC25A51, SEPTIN1, SHANK2,
MIDEAS, MCM8, SEPTIN7P2, PPP2R3B, FTH1P21, WDR31, SCAND1, PIGC, ANKS3, RP11-570G20.1, SLC36A2, MARVELD3, RP11-486A14.1, ISCA1P1, IPO5P1, TRMT6, F2RL3, SPN, RPL7P44, DDX25, PRRT3, CTB-50E14.5, SNCA, ZNF483, RP11-34P1.1,
PSME4, FGD4, COA4, COG4, CTC-281F24.3, AC013262.1, PLEKHM3, EIF2S2, CCDC40, SFMBT1, NREP, GPLD1, GNG4, IGHVII-30-43, GRK4, C15orf40, SLC2A1, RHD, WDR83OS, CALM2P2, ATAD3C, GADD45GIP1, RBM48, CMB9-22P13.1, MICU2,
AL513523.1, AL513523.2, RP11-568K15.1, SDCCAG8, FEM1A, CRB1, C18orf32, SLC27A5, HBBP1, COQ6, CAB39, CENPI, TBC1D17, RAB40B, MGAT4C, UBR1, SIRT2, TRIM72, PGAM1P5, ZC2HC1C, SLC4A8, GARNL3, ABHD18, CPB1, TRMT2B,
SLC24A4, TRIM56, SLX1A, DHRS4L2, RILPL1, AQP6, ZC3H8, ZSCAN12, GLRX5, PITHD1, RAD52, ACOXL, RP11-64C12.3, ITGAD, POLR1C, L3MBTL2, TAF7, RP11-96C23.11, TNNT2, DACT3, ZNF397, YWHAQP5, RGS17, ZNF266, KIR3DX1
